Organism: Homo sapiens
Source: Rat Genome Database disease ontology annotations
Evidence codes: EXP inferred from experiment; IAGP association of genotype and phenotype; ISS sequence or structural similarity

Genes annotated directly (1):
- PDX1 (pancreatic and duodenal homeobox 1): EXP from CTD PMID:21115832; IAGP from ClinVar; IAGP from OMIM; 10 more

Disease: maturity-onset diabetes of the young type 4
A maturity-onset diabetes of the young that has material basis in mutation in the PDX1 gene on chromosome 13q12.2.
Identifier: DOID:0111103
Synonyms: maturity-onset diabetes of the young 4; maturity-onset diabetes of the young, type IV; MODY4; MODY, type 4
Parent terms: is a maturity-onset diabetes of the young
